SNU61 LARGE INTESTINE
Homo sapiens, Enrichr library Cancer Cell Line Encyclopedia

Set type: genes highly expressed in a cancer cell line relative to other lines
Resource: https://portals.broadinstitute.org/ccle/home

Genes (87):
ABHD12B, ACTL8, ACVRL1, ADH1C, AGR3, ANKRD40CL, APOBEC1, ATP10B, B3GALT5, BCL2L14, BCL2L15, BCO1, BTNL8, C2orf72, C3orf85, CASP5, CDH17, CDX1, CDX2, CHP2, CHST5, CLRN3, CNGA1, CNNM4, CYP2B6,
EPS8L3, FABP1, FCAMR, FFAR4, FUT2, GCNT3, GPA33, GPR15LG, GPR35, GUCY2C, HAAO, HEPH, HHLA2, HOTTIP, HOXA11-AS, HOXA13, HOXC11, HSD11B2, IL33, ISX, KRT20, KRTAP4-1, LGALS2, LGALS4, LGR6,
LOC100131366, LOC100132234, LOC100505989, LOC100506373, LOC100506591, LOC400643, LRATD1, LRRC19, LRRC66, MEP1A, MUC13, MUC17, MUC3A, MYO1A, NOX1, NXPE1, PCSK7, PHGR1, PIWIL4, POF1B, POU2F3, PPP1R14D, PPP1R1B, RASL11A, REG4,
SAMD5, SEMA4G, SFTA2, SLC17A4, SLC44A4, SLCO2B1, SPDYA, TM4SF20, TRIM31, UGT1A8, USH1C, VIL1
